Organism: Bos taurus
Source: Gene Ontology annotations
Aspect: molecular function
Evidence codes: IEA electronic annotation

Genes annotated directly (1):
- CTPS1 (CTP synthase 1): enables, IEA

Further genes annotated to more specific terms (2):
NTAN1, NTAQ1

GO term: protein asparagine deamidase activity
Catalysis of the reaction: L-asparaginyl-[protein] + H2O = L-aspartyl-[protein] + NH4+.
Identifier: GO:0160260
Parent terms: is a hydrolase activity, acting on carbon-nitrogen (but not peptide) bonds, in linear amides; is a catalytic activity, acting on a protein
Child terms with annotated genes: protein-N-terminal asparagine amidohydrolase activity (2); histone H1 asparagine deamidase activity (1)
